Organism: Homo sapiens
Source: Enrichr library lncHUB lncRNA Co-Expression
Set type: genes whose expression correlates most with the named gene across public RNA-seq samples
Resource: https://amp.pharm.mssm.edu/lnchub/

Genes (100):
ADAM20 ALMS1 ANKAR ANKRD36 ANKRD36B ANKRD36C ANKRD61 ATAD2B BIRC6 BLTP1 BRAF BRWD1 C11orf65 CCDC144A CCDC7 CPLANE1 DGKH DIP2C-AS1 DNAH14 ELK4 ELOA2 FSIP2 GCNT7 GDAP2 GJA9
GPR18 GPR52 GPR82 HAPSTR1 INO80D INTS6 KCNRG KIAA0825 KMT2C LCOR LPP MAK MAP3K2 MBD5 MYSM1 N4BP2L2 NEBL NFAT5 NHLRC2 NOTCH2NLA OCLM OR1L6 PBOV1 PHC3 PLEKHA3
POU5F2 PRSS48 PUS7L RBM12B RC3H1 RGPD6 SHPRH SLC9C1 SNX13 SPATA31G1 SPDYE1 SPDYE16 SPDYE5 SPMIP2 TAS2R13 TAS2R19 TAS2R3 TAS2R30 TAS2R31 TAS2R4 TAS2R46 TAS2R50 TVP23C TYW5 UBN2
USF3 USP45 VMP1 VPS13A VPS13B VPS13C WDR74 ZBED6 ZBTB20 ZBTB37 ZDHHC21 ZNF124 ZNF283 ZNF451 ZNF460 ZNF484 ZNF493 ZNF518A ZNF587B ZNF678 ZNF717 ZNF782 ZNF852 ZNF891 ZNF91

Gene set: MAGI1-IT1
